# acetylgalactosaminyltransferase activity

Organism: Danio rerio
Source: Gene Ontology annotations
Aspect: molecular function
Evidence codes: IBA biological aspect of ancestor; IEA electronic annotation; ISS sequence or structural similarity

Catalysis of the transfer of an N-acetylgalactosaminyl residue from UDP-N-acetyl-galactosamine to an oligosaccharide.

Genes annotated directly (3):
- csgalnact1a (chondroitin sulfate N-acetylgalactosaminyltransferase 1a): enables, IEA
- csgalnact2 (chondroitin sulfate N-acetylgalactosaminyltransferase 2): enables, IEA
- b3galnt2 (beta-1,3-N-acetylgalactosaminyltransferase 2): enables, ISS

Genes annotated directly: enables, IBA (4):
b4galnt1b, b4galnt3a, b4galnt3b, b4galnt4b

Further genes annotated to more specific terms (17):
galnt12, b4galnt4a, galntl6, galnt13, galnt10, galnt11, galnt16, galnt7, galnt2, galnt17, galnt3, galnt8b.1, galnt9, galnt14, galnt8a.1, galnt18b, galnt1

Identifier: GO:0008376
Synonyms: GalNAc transferase activity
Parent terms: is a UDP-glycosyltransferase activity; is a hexosyltransferase activity
Child terms with annotated genes: polypeptide N-acetylgalactosaminyltransferase activity (16); N-acetyl-beta-glucosaminyl-derivative 4-beta-N-acetylgalactosaminyltransferase activity (4); glucuronylgalactosylproteoglycan 4-beta-N-acetylgalactosaminyltransferase activity (2); glucuronosyl-N-acetylgalactosaminyl-proteoglycan 4-beta-N-acetylgalactosaminyltransferase activity (2)
